# PMC5795782-supp Gad.302646.117 Supplemental Table S1.xlsx-Table S1 2-Supplemental Table S1 2 Genes Significantly Upregulated By ARID5B Knockdown ARID5B

Organism: Homo sapiens
Source: Enrichr library Rummagene transcription factors
Set type: gene sets mined from supplementary tables of open-access papers
Resource: https://rummagene.com/

Genes (1077):
CDKN1A, ARL15, BRMS1L, BLOC1S6, ZBTB46, MTCL2, FOXJ1, IL2RB, GPR132, TUBB2A, NPHS1, RAB8B, PPP1R15A, SHISA4, SLC16A3, NXN, ZNF385A, IL17RE, TRIM46, ERCC6, JUN, CHIC1, PALM2AKAP2, SLC9A5, LAMA3,
SGK1, THSD1, SNX12, APC2, TAS2R31, HCN2, EFR3B, EBF4, RIPK4, ADAM20, SH2D3C, TNIP3, TRARG1, SRCIN1, SLC43A2, MLLT11, ADAM8, CST3, APOBEC3B, CRB2, RETNLB, PDZD7, SMPD1, TBC1D2, ANLN,
SEMA4G, SP5, PLAU, CHRFAM7A, PDZD4, ESAM, MAFA, ILDR1, STX12, DNAH10, TNFRSF4, BBC3, FNDC7, VANGL2, PHTF1, MCAM, ZFP69, ZNF821, RTN4R, DNLZ, FNDC3A, RTN2, CLEC4A, SYNE3, AMY1C,
HSH2D, OSCP1, FHDC1, ELAPOR1, NHSL3, ARHGEF28, VAX2, HLF, ENPEP, PICK1, LYPD3, PIM1, SACK1H, CADM4, ZDHHC11B, TNFRSF10D, RND1, FBXL12, HORMAD2, REM2, CLIP3, MYCLP1, BUB1B-PAK6, USHBP1, SYNGR3,
TMEM9B, SKI, SEMA4C, GPATCH11, KDM6B, ALPK1, SH3TC2, CDS1, ADSS1, ADAMTS6, PFKM, PBXIP1, COL6A3, PRDM11, SERINC4, GNG4, SHC3, MTURN, DEPP1, AHNAK, RTL8A, CRYGN, BMF, IGSF9, CYP26B1,
CTXN1, VSIG4, DERA, TMEM163, RORB, PLEKHH3, TLE2, MRGPRF, RPL3L, PIK3R3, CTSK, AMY2A, PRUNE2, SEMA6B, RTL5, TNFRSF10C, TXNDC16, RTL8B, MGAT5B, LZTS3, NFATC4, FAM135A, EMP3, SH2D5, SBK1,
AOC2, CHIC2, RAB2A, MAG, RGS2, TRAF1, MME, MRPL58, IGFBP6, DDX25, SMTNL2, ATG4D, NAP1L2, EFHD1, AMY1B, CALY, MORN3, IER5L, CEBPA, PAX6, CLEC18C, GEM, PAK6, TMED5, SRGAP2,
SH3GL3, FAM174B, FAM222A, CD6, RAET1E, TFAP2D, OBSCN, SLC37A4, TMEM198, CD69, LRRC28, NYAP1, SPINK4, TNFSF12-TNFSF13, TSPAN13, APOLD1, ZMAT3, XYLT1, KDELR2, RYR2, ZFP3, IQANK1, SYCP3, NAPSA, COL24A1,
RAET1L, ADAMTSL2, MPP4, MAP2K6, EMX1, SIX5, ENTREP3, C3AR1, SRGN, LPAR6, WNT10A, LRRN1, ATP2B3, GRK3, NIPA1, OCEL1, CEP170B, FNDC11, COL6A1, ZCCHC12, ITGA10, FZD6, RGS9BP, ADCY5, KLHL15,
FNTB, MUC1, TMEM39B, PIANP, PSD, BTG1, ASPDH, TMEM81, RHOF, PCSK5, DCAF8L2, KIFC3, DMBT1, PLXNA3, SLC67A1, CPEB3, TAS2R30, LRRC36, AVIL, CNIH2, SOCS3, SARDH, CBR3, ADAM19, SIGLEC15,
MT2A, FAM167B, FAM241A, NKX2-2, DAB1, SLC45A1, IL36A, MAPRE3, CYP4F12, POU5F2, AHRR, PGPEP1L, VGF, NYNRIN, DLX2, F3, SYT11, NPRL3, CORIN, TNFRSF10A, KLRK1, NCALD, OGN, S1PR1, CHURC1-FNTB,
KLF7, LMTK3, GFPT2, SEPTIN4, PROX1, NEURL1B, FKBP10, IFNLR1, IGSF3, MYO18B, PNRC1, GPR83, EML1, SOCS1, F12, DPP4, ZNF703, GCH1, TNFAIP2, IRS2, EGR3, DMD, MTHFD2, HEY1, ACSBG1,
SPINT2, PTMS, ST18, TECTA, H2AC4, CEND1, KCNC3, SIX4, FAM24A, NHLRC4, RAET1G, SPRED1, NHSL1, CLU, SNX33, MBD6, CCDC163, RGS17, SHISA7, UNKL, MAFB, IFTAP, VSIG10L, RBMS2, CRISPLD2,
GRIN2D, APCDD1, HMGB3, RRAS, NUDT14, FBLN7, AMY1A, SPIN4, GCSAM, ZBTB7B, GPR18, GPR135, MYLK2, COL7A1, DTHD1, GPNMB, CUX1, PRP4K, AP1S3, PLXNB1, SLC6A8, ATN1, ITGA6, SCN3B, EI24,
B3GNT4, INSM2, FLT3, TUBA4A, CCR10, OCLN, MX1, VWA2, RMDN2, KCNH3, LONRF2, PPP1R1C, SCARF2, HPCAL4, CNOT7, NAGS, GLIPR1, KCNT1, SARM1, JUNB, FHIP1A, CXCR5, RASD1, CHST1, TREML2,
JADE2, HEXIM1, DENND5A, ENHO, LTF, GTF2IRD2B, HOXC6, TMSB4X, MXD3, IRF8, ARPC4, PCYT1B, LRRC37B, HEPACAM, PTCH2, MBNL1, CAPS2, NEIL1, NLRP2, ZSWIM5, RTL8C, TAS2R43, FAM227B, SLC25A2, NR2F2,
ARAF, LRRC10B, NAV2, CCNJL, CCDC6, IL12RB2, XCL2, BLCAP, MICAL2, OOEP, TUBB2B, TRIM7, TRIM9, PROX2, MAP2K1, XKR9, CHAT, PHF13, IL21R, TNFSF9, TLCD3A, KSR2, JUP, IQCN, CYP2D7,
HBEGF, FAM89B, LRIT3, MYLIP, ADORA2A, TNRC6C, EPHA3, SRSF12, UBTD1, TAS2R19, LAT2, OAZ2, GALC, COBL, GARRE1, RAB11FIP4, PLCXD2, APOBEC3F, SPRY2, ADAM11, HOXC8, CASKIN1, ODAD1, STAB1, PCBP4,
ZNF831, FRMPD1, ADAM32, GADD45B, DLEC1, FOS, DNAH17, C2CD4C, PCP2, ITGB4, FSCN1, IGIP, ITGB6, CCNQ, APOBEC3H, TRNP1, LARGE2, RAG1, SPTBN4, OR9A2, GGT7, PHLDA1, PTK6, PITPNM2, CYP2D6,
ERRFI1, ITGA2B, ST6GAL2, CDKN1C, ANO9, TTN, LRRC56, ZNF846, NKX3-2, PCLAF, CYP2E1, AMIGO2, RALB, USP43, APOBEC3G, MAPK8IP2, DNAJC5G, CNTNAP1, EVA1B, OR4D1, TTC9, GARIN1A, SLC17A7, NIBAN3, HECW1,
KCNN4, PDE4D, TLR6, WNK2, ARSB, CRYM, C1QL1, DUSP8, SAMD3, MX2, NR4A1, TUBA1A, DMPK, TAS2R36, NSMF, NPTN, EPB41L4B, SYNJ1, FAM24B, TMEM151A, XIRP2, LAG3, BARHL2, EPAS1, DPY19L2P2,
WDFY1, RASGRP3, TBC1D17, BICRA, SEMA3F, NPPC, NUCKS1, SPINK2, BAIAP3, ID2, FLACC1, CREB3L3, SMTN, PTPRJ, ADRB2, TCEAL3, BRME1, STAT4, GBP5, APOE, AVL9, NFAT5, LGALS1, NPTXR, ITLN1,
KLRD1, PNPLA7, GOLM1, MERTK, NEB, ARHGAP33, TSPOAP1, MAP3K9, RAC2, GPR176, LYPLA2, DNAAF3, ADTRP, CLEC18A, CYP46A1, KLF5, RASD2, FN1, ABCA2, RGS14, KCNQ2, CYB561A3, GSDMA, H2AC8, CYTH4,
KLRC4-KLRK1, PPP3CC, SMIM29, PAOX, KCP, SDK2, CDKL4, RAG2, SEPTIN3, TUBB4A, MEX3D, NOSTRIN, TLL1, SCOC, PLXNB2, CIB2, RAMP2, PHLDA3, GPD2, SCN1B, KLHDC9, CLIP2, JUND, ALPK3, MT1X,
DHDH, TSPAN9, NPDC1, MYO5A, CCDC71L, CACUL1, EPN3, GRINA, SCN3A, HOXC10, REEP6, MBNL2, COL12A1, DNAH14, SOWAHA, ITLN2, ZFHX3, LANCL1, ZNF853, GUCY1B1, LSM12, APLP1, RHOB, EVI5, GDPD3,
PRSS27, NR4A3, MATCAP2, TREX2, RNF157, HOXD8, DLL1, RRAGD, KLF4, LLGL2, TAS2R33, CD70, TIAM1, SEPTIN7, EMILIN1, GPR137C, CAMK2N2, PIMREG, TNFSF12, DBNDD1, GPR65, SLC38A3, TAS1R3, KIAA1671, DTWD2,
SNTG2, SCG2, MCF2L, RAB3B, MDGA1, FAM20C, NEK8, MIDN, TAS2R20, RAB4B, CDKN2C, MKRN4P, ZSWIM6, ITGB7, ITM2C, GBP1, LCA5L, TGM1, FA2H, APOBEC3D, P2RY10, PGM2L1, SLC44A5, TTBK2, SKA2,
CHADL, ADAD2, WWC1, GBP2, EPHX1, LCN12, TMEM52, OPLAH, ERFE, NLRP1, KLHL3, CAPSL, ID1, HELZ2, TNNI3, AMY2B, IMPG2, NT5E, PSTK, TAS2R50, CRPPA, CD248, CITED4, FLNC, EBF1,
LRP1, TFAP2E, ALDH8A1, CYP4F2, GPC1, AFAP1L2, VWA1, RARA, MAMLD1, PNP, ADAMTSL5, CCNB3, CXCR1, TP53INP1, ARL5C, TPRG1L, IFI35, SLC6A20, SLC22A13, TNFRSF10B, ANKRD6, N4BP3, GPR35, VWA5B2, DOK4,
MANSC1, PHYHIP, GLIS2, STAC2, RND2, RIMKLA, CKAP4, TOGARAM1, ZCCHC18, NUDT10, AP2S1, MYCL, LAPTM4A, PDCL, CPLX1, POU2F2, TAS2R45, SYT1, CHRNA7, NLGN2, PDE11A, NRARP, ADCY9, MYH15, DPP10,
ZFPM1, EXPH5, HDAC5, ITPK1, MADCAM1, CFAP251, RRH, GBP3, POU3F1, EGR1, ACOT11, F2RL1, NAP1L3, LAMB1, HKDC1, CATSPERE, MAP3K12, OLFM2, SLC35E4, ZDHHC11, CKB, RAPH1, ZNF367, CATSPERT, GPR52,
IFITM3, RIMBP2, SUGCT, PLEKHA6, ATP1B1, ZNF467, CABYR, IL1R2, TAS2R14, TIMP1, ECEL1, KIF5A, GCA, RNF43, CTTN, AOAH, SUMO3, PJA1, SNAI1, DISP2, CACFD1, FOXJ2, ANTKMT, ATP6V0A4, TMEM63B,
CHD7, ABHD14A, CAMKV, FOSB, RNASET2, ARHGEF40, KIF21A, NACAD, PSMD10, GADD45G, TRPC1, CCDC69, CASP9, PRKAR2B, GZMK, SUSD2, PCDH10, FMN1, CLEC18B, LIF, ATF5, RARG, MC1R, TMOD1, SERPINE2,
EVI2B, BTLA, STX3, ABCA4, CIB1, TSC22D1, TRIM54, LRRC37A3, MAMSTR, CDKN2D, TMEM59L, CLEC2D, TGFB2, KCNJ4, JAKMIP3, FCGBP, SH2D2A, USP53, FBLIM1, EGR2, SEMA3B, B4GALNT4, S1PR3, SYT5, SPEG,
LY9, TLL2, TIMD4, MEFV, IRF7, BRSK2, ABCA7, SNX21, CDC42BPB, AGO3, DPY19L2, TCIRG1, LSM6, SOSTDC1, ACBD7, FAM110B, KIF5B, CA13, IKZF3, CRYBG2, MCIDAS, DCAF8L1, IL2, DMTN, ASNS,
NEGR1, OAS1, ANG, RHOBTB3, SYCP2, CHRNA6, ELOVL3, TMEM71, CACNA1E, RPRM, FAIM2, ICAM1, CARMIL1, DAAM1, KLF9, MARVELD2, INPP1, NLRP7, SV2C, ATRNL1, SAMD13, TEX14, ATP1B2, CDH24, LRRC37A,
TMEM184A, MAPK8IP1, DUSP1, ZNF274, TMEM200B, TTLL7, WFIKKN1, TCHH, CNNM4, PHEX, CXADR, HOXA7, XCL1, VMA12, KREMEN2, ESRP1, FTCD, CFTR, DMWD, TGFB1, CHD5, PIF1, SAT1, EXO5, ZCCHC14,
QRICH2, AOC3, LRRC37A2, ANKDD1B, ZNF683, DLG3, CYP4F11, AGRN, MGAT3, BAIAP2, SPRY4, TOB1, MAFF, COLEC11, CGREF1, SLC49A4, MAGEH1, ORAI3, DUSP15, CRIP2, CELF3, HID1, C1QL4, RAPGEF3, SLC6A13,
SLC2A3, SHANK1, TST, UHMK1, CLCA1, ASAP3, JAG2, NDRG2, NUDT11, CD59, SLC41A2, CELSR1, HES7, MARF1, RAC3, PPM1J, ASPM, SLC22A1, RILP, RAB17, SLC2A14, CCDC198, DRC8, DLL4, ZFP36,
ALDH1L1, GLIPR2, FGD4, SLC4A9, ARC, STYX, CABLES1, KEL, CHST15, COL1A1, B4GALT1, HMX3, CD79A, PLEKHB1, CACNA1I, FBXL17, CD300A, CBLN3, CYB561, RNLS, DACT3, ARHGAP29, DPY19L2P1, DNMT3B, IL23A,
MKRN1, FAM171A2, HSPA2, TUBG2, BCL6, CPA4, LRRC2, TCEAL5, ABTB2, TMEM128, TNFRSF12A, LAMA5, MEGF6, TJP3, EPPK1, MINDY1, CDC42BPG, LPAR1, ARHGEF16, PLXNB3, GCHFR, SSH2, NXPH4, MTRFR, GZMM,
TRAPPC1, SERTAD2, ZMAT1, KANK2, GALNT12, TESK2, DAPK1, SOX8, CAMSAP2, GTF2IRD2, MAN1C1, ANK2, CCDC141, PREX1, KIAA0319, IFITM1, EVI2A, GPSM1, TAS2R46, MINAR2, LTBP3, DUSP5, FAABTP, GNA12, IRGM,
PRC1, WHRN, RCOR2, ZYG11A, TRIM67, VASN, PXK, EFNB2, SLC4A8, ASCL4, ETV4, HEPH, SCN2A, RGS18, ACVR1, KCNH8, DENND6B, CD244, SELENOM, NLGN3, BTG2, ZNF280B, NFKBIZ, RAB26, YBX2,
PRF1, PTCH1

Study: PMC5795782
